Gene list: Collagen biosynthesis and modifying enzymes
Species: Homo sapiens
Database: Harmonizome dataset Reactome Pathways 2024
Link: https://reactome.org/PathwayBrowser/#/R-HSA-1650814
Set type: pathway
Association: protein-pathway associations from curated pathways
Measurement: association by literature curation

Genes (67):
- P3H2 (prolyl 3-hydroxylase 2)
- COL25A1 (collagen type XXV alpha 1 chain)
- COL4A5 (collagen type IV alpha 5 chain)
- PLOD1 (procollagen-lysine,2-oxoglutarate 5-dioxygenase 1)
- COL23A1 (collagen type XXIII alpha 1 chain)
- COL6A2 (collagen type VI alpha 2 chain)
- PCOLCE2 (procollagen C-endopeptidase enhancer 2)
- P4HA3 (prolyl 4-hydroxylase subunit alpha 3)
- PCOLCE (procollagen C-endopeptidase enhancer)
- COL7A1 (collagen type VII alpha 1 chain)
- TLL1 (tolloid like 1)
- TLL2 (tolloid like 2)
- ADAMTS3 (ADAM metallopeptidase with thrombospondin type 1 motif 3)
- COL4A3 (collagen type IV alpha 3 chain)
- COL26A1 (collagen type XXVI alpha 1 chain)
- COL12A1 (collagen type XII alpha 1 chain)
- COL4A2 (collagen type IV alpha 2 chain)
- COL27A1 (collagen type XXVII alpha 1 chain)
- COL24A1 (collagen type XXIV alpha 1 chain)
- COL1A2 (collagen type I alpha 2 chain)
- COL19A1 (collagen type XIX alpha 1 chain)
- COL17A1 (collagen type XVII alpha 1 chain)
- COL15A1 (collagen type XV alpha 1 chain)
- SERPINH1 (serpin family H member 1)
- P3H3 (prolyl 3-hydroxylase 3)
- COL16A1 (collagen type XVI alpha 1 chain)
- COL8A2 (collagen type VIII alpha 2 chain)
- COL5A2 (collagen type V alpha 2 chain)
- COL9A3 (collagen type IX alpha 3 chain)
- COL6A5 (collagen type VI alpha 5 chain)
- COLGALT2 (collagen beta(1-O)galactosyltransferase 2)
- COL4A6 (collagen type IV alpha 6 chain)
- P4HB (prolyl 4-hydroxylase subunit beta)
- PPIB (peptidylprolyl isomerase B)
- COL10A1 (collagen type X alpha 1 chain)
- COL2A1 (collagen type II alpha 1 chain)
- COLGALT1 (collagen beta(1-O)galactosyltransferase 1)
- COL14A1 (collagen type XIV alpha 1 chain)
- P3H1 (prolyl 3-hydroxylase 1)
- COL11A2 (collagen type XI alpha 2 chain)
- COL5A3 (collagen type V alpha 3 chain)
- PLOD3 (procollagen-lysine,2-oxoglutarate 5-dioxygenase 3)
- COL6A6 (collagen type VI alpha 6 chain)
- ADAMTS14 (ADAM metallopeptidase with thrombospondin type 1 motif 14)
- COL11A1 (collagen type XI alpha 1 chain)
- COL4A1 (collagen type IV alpha 1 chain)
- COL5A1 (collagen type V alpha 1 chain)
- COL9A1 (collagen type IX alpha 1 chain)
- COL9A2 (collagen type IX alpha 2 chain)
- COL18A1 (collagen type XVIII alpha 1 chain)
- COL28A1 (collagen type XXVIII alpha 1 chain)
- COL22A1 (collagen type XXII alpha 1 chain)
- COL1A1 (collagen type I alpha 1 chain)
- COL4A4 (collagen type IV alpha 4 chain)
- COL21A1 (collagen type XXI alpha 1 chain)
- COL3A1 (collagen type III alpha 1 chain)
- COL6A1 (collagen type VI alpha 1 chain)
- COL20A1 (collagen type XX alpha 1 chain)
- BMP1 (bone morphogenetic protein 1)
- COL6A3 (collagen type VI alpha 3 chain)
- CRTAP (cartilage associated protein)
- P4HA2 (prolyl 4-hydroxylase subunit alpha 2)
- P4HA1 (prolyl 4-hydroxylase subunit alpha 1)
- PLOD2 (procollagen-lysine,2-oxoglutarate 5-dioxygenase 2)
- COL8A1 (collagen type VIII alpha 1 chain)
- ADAMTS2 (ADAM metallopeptidase with thrombospondin type 1 motif 2)
- COL13A1 (collagen type XIII alpha 1 chain)
